Compounds and their targets, Probes & Drugs
Organism: Homo sapiens

PD179948: ESR2 (biochemical pActivity 8.46); ESR1 (biochemical pActivity 6.35)
PD181818: ESR2 (biochemical pActivity 8.52); ESR1 (biochemical pActivity 7.09)
PD180000: ESR2 (biochemical pActivity 8.52); ESR1 (biochemical pActivity 7.46)
PD084297: ESR2 (biochemical pActivity 8.59); ESR1 (biochemical pActivity 9.7)
PD182684: ESR2 (biochemical pActivity 8.64); ESR1 (biochemical pActivity 7.99)
PD179935: ESR2 (biochemical pActivity 8.68); ESR1 (biochemical pActivity 8.37)
PD005467: ESR2 (biochemical pActivity 8.69); ESR1 (biochemical pActivity 7.34)
PD005128: ESR2 (biochemical pActivity 8.74); HSP90AA1 (biochemical pActivity 6.72); ESR1 (biochemical pActivity 7.52)
(E)-Afimoxifene: ESR2 (biochemical pActivity 8.78; cellular pActivity 9.0); ESR1 (biochemical pActivity 8.65; cellular pActivity 8.64)
PD183096: ESR2 (biochemical pActivity 8.8); ESR1 (biochemical pActivity 8.17)
Serba-2: ESR2 (biochemical pActivity 8.81; cellular pActivity 8.44); ESR1 (biochemical pActivity 7.84; cellular pActivity 7.49)
PD005492: ESR2 (biochemical pActivity 8.82); ESR1 (biochemical pActivity 6.89)
PD182689: ESR2 (biochemical pActivity 8.85); ESR1 (biochemical pActivity 8.0)
PD005432: ESR2 (biochemical pActivity 8.85); ESR1 (biochemical pActivity 8.1)
PD179160: ESR2 (biochemical pActivity 8.89); ESR1 (biochemical pActivity 8.07; cellular pActivity 8.15)
PD179936: ESR2 (biochemical pActivity 8.89); ESR1 (cellular pActivity 7.77)
PD218106: ESR2 (biochemical pActivity 8.93); ESR1 (biochemical pActivity 7.36)
PD134235: ESR2 (biochemical pActivity 9.26); ESR1 (biochemical pActivity 7.14)
PD005669: ESR2 (biochemical pActivity 9.28); ESR1 (biochemical pActivity 7.36)
SERBA-1: ESR2 (biochemical pActivity 9.33); ESR1 (biochemical pActivity 8.36)
Estrogen receptor-IN-1: ESR2 (cellular pActivity 5.3); ESR1 (cellular pActivity 4.89)
Estrogen receptor β antagonist 2: ESR2 (cellular pActivity 6.2)
Dehydrodiconiferyl alcohol: ESR2 (cellular pActivity 6.54); ESR1 (cellular pActivity 7.21)
PD181667: ESR2 (cellular pActivity 7.92); ESR1 (cellular pActivity 7.02)
Para-Mercury-Benzenesulfonic Acid: ESR2 (inhibitor)
ARZOXIFENE: ESR2 (inhibitor; biochemical pActivity 6.9); ESR1 (inhibitor; biochemical pActivity 7.52; cellular pActivity 9.7)
PD005673: ESR2 (inhibitor; biochemical pActivity 8.22); ESR1 (inhibitor; biochemical pActivity 6.75)
PD006088: ESR2 (inhibitor; biochemical pActivity 8.6); ESR1 (inhibitor; biochemical pActivity 7.04)
ESTRAMUSTINE PHOSPHATE SODIUM: ESR2 (modulator; drug target)
dexamethasone palmitate: ESRRA (agonist)
XCT790: ESRRA (antagonist; biochemical pActivity 6.3; cellular pActivity 6.5); FFP (biochemical pActivity 4.85); USP2 (biochemical pActivity 4.78)
DS45500853: ESRRA (biochemical pActivity 6.1; cellular pActivity 5.27)
DS20362725: ESRRA (biochemical pActivity 6.22; cellular pActivity 5.96)
PD183106: ESRRA (biochemical pActivity 7.34); ESRRB (biochemical pActivity 6.19)
PD142851: ESRRA (biochemical pActivity 7.91; cellular pActivity 7.91)
PD142847: ESRRA (biochemical pActivity 7.95; cellular pActivity 7.95)
PROTAC ERRα Degrader-3: ESRRA (biochemical pActivity 7.9; cellular pActivity 7.9)
PD142845: ESRRA (biochemical pActivity 8.03; cellular pActivity 8.03)
PD142849: ESRRA (biochemical pActivity 8.12; cellular pActivity 8.12)
PD142859: ESRRA (biochemical pActivity 8.13; cellular pActivity 8.13)
